Chronic ulcer
Homo sapiens, DisGeNET, all sources

UMLS: C0333297
Class: Disease or Syndrome

Score below 0.1, mostly text-mined (15):
KLK3, CSF2, IL1B, SMAD2, MMP1, MMP2, MMP13, TGFA, TIMP2, TIMP4, TLR2, TNF, VEGFA, ADAM12, SH2B2
